Phenotype: muscle cell of abdominal 6 lateral longitudinal muscle 1
Species: Drosophila melanogaster
Database: FlyBase phenotype annotations (phenotypic class, or the anatomical structure affected)
Description: Any muscle cell (FBbt:00005074) that is part of some abdominal 6 lateral longitudinal muscle 1 (FBbt:00058695).
Identifier: FBbt:00000890
Synonyms: A6 LL1 cell
Parent terms: is a muscle cell of A1-7 lateral longitudinal muscle 1; is a abdominal 6 longitudinal muscle cell; part of abdominal 6 lateral longitudinal muscle 1

Genes whose perturbation gives this phenotype (7):
- insc (inscuteable): insc<3> PMID:9347916
- mys (myospheroid): mys<11> PMID:8026331
- vn (vein): vn<L6> (precursor) PMID:10349622
- if (inflated): if<B4> PMID:8026331
- rho (rhomboid): rho<5> PMID:2110920
- numb (numb): numb<1> PMID:9428422
- Egfr (Epidermal growth factor receptor): Egfr<f1> PMID:9570772
